Organism: Rattus norvegicus
Source: Alliance of Genome Resources disease annotations
Evidence codes: IEA electronic annotation

Associated genes (1):
- Trio (trio Rho guanine nucleotide exchange factor): implicated via orthology, IEA based on TRIO (Hsa)

Disease: autosomal dominant intellectual developmental disorder 63 with macrocephaly
An autosomal dominant intellectual developmental disorder that has material basis in heterozygous mutation in the TRIO gene on chromosome 5p15.
Identifier: DOID:0061036
Synonyms: autosomal dominant mental retardation 63 with macrocephaly; MRD63
Parent terms: is a autosomal dominant intellectual developmental disorder; is a Macrocephaly
